Immune costimulatory protein B7H4 (VTCN1)
Therapeutic Target Database, clinical trial target

Gene: VTCN1
Synonyms: VTCN1; V-set domain-containing T-cell activation inhibitor 1; T-cell costimulatory molecule B7x; Protein B7S1; B7h.5
Class: Immunoglobulin
Function: Negatively regulates T-cell-mediated immune response byinhibiting T-cell activation, proliferation, cytokine production and development of cytotoxicity. When expressed on the cell surface of tumor macrophages, plays an important role, together with regulatory T-cells (Treg), in the suppression of tumor- associated antigen-specific T-cell immunity. Involved in promoting epithelial cell transformation.

Drugs by highest clinical status
Phase 2: AZD8205
Phase 1: PF-07260437
